sedoheptulokinase activity
Sus scrofa, Gene Ontology annotations

Catalysis of the reaction: ATP + sedoheptulose = ADP + 2 H+ + sedoheptulose 7-phosphate.

Identifier: GO:0050277
Parent terms: is a kinase activity; is a phosphotransferase activity, alcohol group as acceptor
Aspect: molecular function
Evidence codes: IBA biological aspect of ancestor; IEA electronic annotation

Genes annotated directly (1):
- SHPK (sedoheptulokinase): enables, IEA; IBA
